syncytium formation by plasma membrane fusion
Homo sapiens, miEAA, miRPathDB GO Biological process mature

microRNAs (2):
hsa-miR-124-3p, hsa-miR-34a-5p
